Pathway: RANKL
Species: Homo sapiens
Database: NetPath, ConsensusPathDB

Genes (23):
- ATP6V1E1 (ATPase H+ transporting V1 subunit E1)
- CHUK (component of inhibitor of nuclear factor kappa B kinase complex)
- CYLD (CYLD lysine 63 deubiquitinase)
- IKBKB (inhibitor of nuclear factor kappa B kinase subunit beta)
- MAP3K7 (mitogen-activated protein kinase kinase kinase 7)
- MAPK14 (mitogen-activated protein kinase 14)
- NFATC1 (nuclear factor of activated T cells 1)
- NFKB1 (nuclear factor kappa B subunit 1)
- NFKB2 (nuclear factor kappa B subunit 2)
- PTK2 (protein tyrosine kinase 2)
- REL (REL proto-oncogene, NF-kB subunit)
- SPI1 (Spi-1 proto-oncogene)
- SQSTM1 (sequestosome 1)
- TAB1 (TGF-beta activated kinase 1 (MAP3K7) binding protein 1)
- TAB2 (TGF-beta activated kinase 1 (MAP3K7) binding protein 2)
- TNFRSF11A (TNF receptor superfamily member 11a)
- TRAF1 (TNF receptor associated factor 1)
- TRAF2 (TNF receptor associated factor 2)
- TRAF3 (TNF receptor associated factor 3)
- TRAF5 (TNF receptor associated factor 5)
- TRAF6 (TNF receptor associated factor 6)
- TREM2 (triggering receptor expressed on myeloid cells 2)
- TYROBP (transmembrane immune signaling adaptor TYROBP)
